Gene list: lingual
Species: Homo sapiens
Database: Harmonizome dataset GeneRIF Biological Term Annotations
Set type: biological term
Association: gene-biological term associations from literature-supported statements describing functions of genes
Measurement: association by literature curation

Genes (10):
- AQP3 (aquaporin 3 (Gill blood group))
- CTNNB1 (catenin beta 1)
- FGF7 (fibroblast growth factor 7)
- P2RX7 (purinergic receptor P2X 7)
- SCN10A (sodium voltage-gated channel alpha subunit 10)
- SCN11A (sodium voltage-gated channel alpha subunit 11)
- SHH (sonic hedgehog signaling molecule)
- TRPA1 (transient receptor potential cation channel subfamily A member 1)
- TRPV1 (transient receptor potential cation channel subfamily V member 1)
- TSHR (thyroid stimulating hormone receptor)
